# gga-miR-31-5p

Organism: Gallus gallus
Source: miRDB v6.0
Method: targets predicted by MirTarget, scored from 50 to 100; a score above 80 is most likely real

Predicted targets, score 80 to 90 (50):
- ETFDH (electron transfer flavoprotein dehydrogenase)
- ABHD17B (abhydrolase domain containing 17B)
- RUSC2 (RUN and SH3 domain containing 2)
- VAMP4 (vesicle associated membrane protein 4)
- JAZF1 (JAZF zinc finger 1)
- ITIH3 (inter-alpha-trypsin inhibitor heavy chain 3)
- PGAP4 (post-GPI attachment to proteins GalNAc transferase 4)
- PCDH18 (protocadherin 18)
- IDNK (IDNK, gluconokinase)
- GALNT3 (polypeptide N-acetylgalactosaminyltransferase 3)
- MMEL1 (membrane metallo-endopeptidase-like 1)
- PRKAA2 (protein kinase AMP-activated catalytic subunit alpha 2)
- CIAO2A (cytosolic iron-sulfur assembly component 2A)
- SGMS1 (sphingomyelin synthase 1)
- CETN2L (centrin 2 like)
- ATVR1 (serine/threonine-protein kinase receptor)
- ADRA1A (adrenoceptor alpha 1A)
- TM9SF3 (transmembrane 9 superfamily member 3)
- FILIP1L (filamin A interacting protein 1 like)
- ZADH2 (zinc binding alcohol dehydrogenase domain containing 2)
- SFT2D2 (SFT2 domain containing 2)
- SLC24A3 (solute carrier family 24 member 3)
- CAMK1D (calcium/calmodulin dependent protein kinase ID)
- ERBB4 (erb-b2 receptor tyrosine kinase 4)
- CPLX1 (complexin 1)
- PHYHIPL (phytanoyl-CoA 2-hydroxylase interacting protein like)
- HEATR5B (HEAT repeat containing 5B)
- POMP (proteasome maturation protein)
- XKR6 (XK related 6)
- APBB2 (amyloid beta precursor protein binding family B member 2)
- RUBCN (rubicon autophagy regulator)
- CHST13 (carbohydrate sulfotransferase 13)
- SALL3 (spalt like transcription factor 3)
- RHOBTB1 (Rho related BTB domain containing 1)
- SYNGR1 (synaptogyrin 1)
- BICD2 (BICD cargo adaptor 2)
- DLG2 (discs large MAGUK scaffold protein 2)
- ALMS1 (ALMS1, centrosome and basal body associated protein)
- GREB1 (growth regulating estrogen receptor binding 1)
- TAFA2 (TAFA chemokine like family member 2)
- ACSL1 (acyl-CoA synthetase long-chain family member 1)
- ARHGEF18 (Rho guanine nucleotide exchange factor 18)
- ZDHHC2 (zinc finger DHHC-type containing 2)
- INSIG1 (insulin induced gene 1)
- CD2AP (CD2 associated protein)
- C2CD5 (C2 calcium dependent domain containing 5)
- MSN (moesin)
- MTFR1L (mitochondrial fission regulator 1 like)
- FCHO2 (FCH domain only 2)
- TSPAN13 (tetraspanin 13)

Predicted targets, score 90 to 100 (27):
- CAMK2D (calcium/calmodulin dependent protein kinase II delta)
- FXR1 (FMR1 autosomal homolog 1)
- MAP4K5 (mitogen-activated protein kinase kinase kinase kinase 5)
- KCNG3 (potassium voltage-gated channel modifier subfamily G member 3)
- THL (tyrosine hydroxylase)
- RASA1 (RAS p21 protein activator 1)
- CCSER1 (coiled-coil serine rich protein 1)
- B4GALT1 (beta-1,4-galactosyltransferase 1)
- TMEM184C (transmembrane protein 184C)
- DTL (denticleless E3 ubiquitin protein ligase homolog)
- ZNF292 (zinc finger protein 292)
- IGSF9B (immunoglobulin superfamily member 9B)
- TOLLIP (toll interacting protein)
- HOMER1 (homer scaffolding protein 1)
- CACNB2 (calcium voltage-gated channel auxiliary subunit beta 2)
- STK4 (serine/threonine kinase 4)
- NAV2 (neuron navigator 2)
- SCN2B (sodium voltage-gated channel beta subunit 2)
- LTBP1 (latent transforming growth factor beta binding protein 1)
- ABCA4 (ATP binding cassette subfamily A member 4)
- PPP1R9A (protein phosphatase 1 regulatory subunit 9A)
- N4BP2 (NEDD4 binding protein 2)
- RAP2B (RAP2B, member of RAS oncogene family)
- ATP8A1 (ATPase phospholipid transporting 8A1)
- F2RL1 (F2R like trypsin receptor 1)
- PRKAR2A (protein kinase cAMP-dependent type II regulatory subunit alpha)
- MAPK1IP1L (mitogen-activated protein kinase 1 interacting protein 1-like)

Transcript models since retired from RefSeq, score 80 or more (61):
- XM_015290702
- XM_015291625
- XM_001233229
- XM_015274672
- XM_015300165
- XM_015290707
- XM_015297811
- XM_015285459
- XM_015298045
- XM_015281921
- XM_015285164
- XM_015296824
- XM_004936093
- XM_004936096
- XM_015290705
- XM_015285476
- XM_015297810
- XM_015291720
- XM_015288129
- XM_015277479
- XM_015298048
- XM_004936099
- XM_015285458
- XM_015300164
- XM_015277480
- XM_003642968
- XM_015281920
- XM_004937131
- XM_004938244
- XM_003641757
- XM_015291670
- XM_004941321
- XM_015290704
- XM_004936106
- XM_003640976
- XM_004936482
- XM_015285474
- XM_015285473
- XM_004936094
- XM_015285456
- XM_015291624
- XM_015298046
- XM_004937132
- XM_015283089
- XM_015296363
- XM_004936092
- XM_015275834
- XM_015291675
- XM_015291664
- XM_015290706
- XM_004944560
- XM_015298047
- XM_015291647
- XM_004936095
- XM_015278561
- XM_015291638
- XM_015291650
- XM_015289365
- XM_015285457
- XM_015284930
- XM_004940143
